# EIF1

Organism: Homo sapiens
Source: Harmonizome dataset Pathway Commons Protein-Protein Interactions
Set type: interacting protein
Association: protein-protein associations from low-throughput or high-throughput protein-protein interaction data
Measurement: association by data aggregation

eukaryotic translation initiation factor 1.  (NCBI Entrez Gene Database, 10209)

Genes (11):
EIF2D, MAPK6, EIF3C, RASA1, EPB41, NRF1, EIF3A, OLFM2, UBC, APP, UPF2

Link: http://www.ncbi.nlm.nih.gov/gene/10209
